Organism: Rattus norvegicus
Source: Rat Genome Database disease ontology annotations
Evidence codes: IMP mutant phenotype; ISO sequence orthology

Genes annotated directly (2):
- L1cam<em2Jgn>: IMP PMID:30738385
- L1cam (L1 cell adhesion molecule): IMP PMID:30738385; ISO from OMIM; ISO from ClinVar PMID:10469653; 3 more

Disease: X-linked congenital hydrocephalus
A congenital hydrocephalus that has material basis in homozygous mutation in the L1CAM gene on chromosome Xq28. Additional features include stenosis of the aqueduct of Sylvius, adducted thumbs, spastic paraparesis and impaired intellectual development.
Identifier: DOID:0070686
Synonyms: HSAS; HSAS1; HYCX; hydrocephalus due to aqueductal stenosis; hydrocephalus due to congenital stenosis of aqueduct of sylvius; hydrocephalus, X-linked
Parent terms: is a congenital hydrocephalus; is a X-linked recessive disease
Child terms with annotated genes: X-Linked Hydrocephalus, with Congenital Idiopathic Intestinal Pseudoobstruction (1)
